# negative regulation of calcium ion export across plasma membrane (GO:1905913)

Organism: Mus musculus
Source: miEAA, GO Annotations indirect mature

microRNAs (3):
- mmu-miR-15a-5p
- mmu-miR-1a-3p
- mmu-miR-26a-5p
